Organism: Rattus norvegicus
Source: PathWhiz, Enrichment Map gene sets
Note: members projected from human orthologs

Genes (9):
- Nox3 (NADPH oxidase 3)
- Duox2 (dual oxidase 2)
- Cybb (cytochrome b-245 beta chain)
- Tpo (thyroid peroxidase)
- Nox4 (NADPH oxidase 4)
- Duox1 (dual oxidase 1)
- Tg (thyroglobulin)
- Cyba (cytochrome b-245 alpha chain)
- Slc5a5 (solute carrier family 5 member 5)

Pathway: Thyroid Hormone Synthesis
Identifier: PW000693
